Relations of Homo sapiens FBLN2 in MSigDB transcription factor motif sets, through Pathway Commons

FBLN2 has its expression controlled by BPTF; LHX3; MAFG; NF1; NFE2L1; PRRX2; ZHX2.